# regulation of SMAD protein signal transduction

Organism: Homo sapiens
Source: miEAA, miRPathDB GO Biological process mature

microRNAs (7):
hsa-miR-199a-5p, hsa-miR-574-3p, hsa-miR-144-3p, hsa-miR-34a-3p, hsa-miR-26a-5p, hsa-miR-130a-3p, hsa-miR-29b-3p
